Organism: Homo sapiens
Source: Harmonizome dataset DisGeNET Gene-Disease Associations
Set type: disease
Association: gene-disease associations curated from genetic association studies
Measurement: genetic association by data aggregation from genome-wide association and other genetic association studies

Genes (14):
CHRNE, SLC39A8, AGRN, MYO9A, SLC25A20, VAMP1, COL13A1, SLC5A7, CHAT, SLC25A1, SLC18A3, SNAP25, FARS2, SYT2

Set: Sudden Episodic Apnea
Recurrent bouts of sudden, severe apnea that may be life-threatening. (Human Phenotype Ontology, HP_0002882)
Link: https://www.disgenet.org/browser/0/1/0/C4025671
